# positive regulation of memory T cell differentiation

Organism: Bos taurus
Source: Gene Ontology annotations
Aspect: biological process
Evidence codes: IEA electronic annotation; ISS sequence or structural similarity

Any process that activates or increases the frequency, rate or extent of memory T cell differentiation.

Genes annotated directly (3):
- BOLA-DRA (major histocompatibility complex, class II, DR alpha): involved in, IEA
- IL23A (interleukin 23 subunit alpha): involved in, IEA
- PCK1 (phosphoenolpyruvate carboxykinase 1): involved in, IEA; ISS

Identifier: GO:0043382
Synonyms: positive regulation of memory T lymphocyte differentiation; positive regulation of memory T-cell differentiation; positive regulation of memory T-lymphocyte differentiation; up regulation of memory T cell differentiation; up-regulation of memory T cell differentiation; upregulation of memory T cell differentiation
Parent terms: is a positive regulation of immune effector process; is a regulation of memory T cell differentiation; is a positive regulation of T cell differentiation; is a positive regulation of immune response
Regulates: positively regulates memory T cell differentiation
